Organism: Homo sapiens
Source: MSigDB 2026.2.Hs, GO biological process

Members (6):
- C2 (complement C2)
- C3 (complement C3)
- CD59 (CD59 molecule (CD59 blood group))
- CFB (complement factor B)
- CLU (clusterin)
- CR1 (complement C3b/C4b receptor 1 (Knops blood group))

Gene set: GOBP_ACTIVATION_OF_MEMBRANE_ATTACK_COMPLEX
activation of membrane attack complex
Exact source: GO:0001905
